Gene list: H3K4me3_HepG2_hg19_1 (part 3 of 4)
Species: Homo sapiens
Database: Harmonizome dataset ENCODE Histone Modification Site Profiles
Set type: histone modification site profile
Association: gene-histone modification site profile associations by modification of histone near gene in cell line
Measurement: histone DNA-binding by ChIP-seq

Genes, continued:
MREG, GNB2, CETN3, FTSJ3, SECISBP2L, H1-8, PPARA, ERO1B, SLC25A35, RBM26, HSPA1L, GATAD1, MAP3K15, P2RX5-TAX1BP3, SAV1, CDKN2AIP, RAB43, NOB1, BAG1, ATP2A2, AGAP1, IRAG1-AS1, KANK4, OBSL1, AFAP1,
GTPBP1, KGD4, REREP3, C22orf23, BANP, SH3RF2, NIPSNAP3B, GNAZ, HTRA1, COX14, DNAJA1, ARHGEF7, CTNND2, ATP6V1G2, LSM6, OSGEPL1, QSOX1, PAK4, MACROH2A1, DCAF13, RGL2, ABHD17C, EDIL3, MIR2861, NKX6-2,
ATP6V1G1, CDS2, CCNC, PUS7L, PRSS22, CHD8, SHISA8, RAB22A, ELAVL1, NME7, MEIG1, PACS2, POT1, LINC00310, CEBPE, ATAD1, GMCL1, RDM1, FZD4, KDM1A, ASIC1, IKZF4, DIAPH1, MICU3, ARMCX6,
DPCD, DTYMK, DMKN, FUT9, NAP1L4, KCTD6, CHST8, RILPL1, ITGA5, ARB2A, MAN2C1, SART1, HDX, ARL8B, OLFM2, DNAJC30, COMT, CPOX, CSE1L, SLC7A3, CTPS2, PTGES3, POLR1G, NOP58, DCP1A,
MINK1, ADAT2, MUSTN1, NUMA1, LYPLA2, MLKL, TOGARAM1, PLEKHA8, DDX25, ERBB3, OLA1, HRG, PLXNB2, RNASET2, NEU2, CAMK2N2, ATP8B2, HSPB9, ATP6AP2, ADGRL1, SLC22A15, CXCL3, BICDL2, PAGR1, MRPL32,
NIPSNAP1, C5orf52, GNPTG, LAMP1, SART3, HES7, SAMD12-AS1, ADAM19, CYB561, PTTG2, MED13, CHRD, LSM14A, HAT1, EOGT, CCDC140, ABCG2, SLC29A2, EME1, MEST, RETREG1, FSAF1, EPO, PWP1, RIMKLA,
PHF7, ROM1, ASGR2, SLC7A1, PPP4R1L, MKNK1, ELOVL4, C16orf90, ANKRD28, BIRC2, JAKMIP1, C3orf38, CEP72, RAB9B, RPL37A, C11orf91, ECHDC2, PELP1, METTL3, KAAG1, CES1P1, RNF40, MIR4434, MED15, NDUFA5,
PLLP, RBAK-RBAKDN, SHC3, ATP5IF1, AASS, LUC7L, ATE1, OPN3, SEMA6A, APOE, GCLC, SPMAP1, RHOC, RBM26-AS1, FLJ37035, IDH2, COL20A1, CARD11, HEMK1, LINC01549, PPP2R3A, KIN, PRR15, SLC25A13, ITIH5,
ANKDD1A, ALDH8A1, MARF1, BTG1, SLC25A34, EPOR, RNF185, ARHGAP19-SLIT1, PTAR1, NUDT18, RECQL, SDHD, GAB3, GLB1, PLEKHH1, CCNG1, ADPRM, GREB1L, ZNG1B, DYNLL1, CNR1, HEPACAM, RAD50, KIF23, COPZ2,
GFPT1, CASTOR3P, GNPTAB, AARS2, PRND, ERO1A, GOLGA3, COPS3, POLR2C, FEZ2, AMPD2, NUDT5, SCN1B, PDE6G, PLXND1, PRXL2A, HNRNPH1, RDH5, EIF2AK4, PRDM5, MTMR2, SMARCA2, HDLBP, HERPUD1, ARHGAP45,
LINC01621, BOP1, HPN, HDAC5, C6orf141, EFCAB10, LPIN1, RASA3, C9orf163, MTRF1L, LPIN2, BTN3A3, MSLN, JUN, GPR173, OVCA2, ATG4B, MIEF1, CFAP92, SELENOV, FAM167A, MINPP1, MCRIP2, MIR3663, GRB2,
SDC1, FAM227B, PDE9A, CEP57, LOC100505795, MGA, ARRB1, RAB1A, MTX3, CEP55, NINJ1, PTCH1, CHKB, CIMIP5, MYOF, BBS2, HEG1, PPP1R42, APBB2, PLXNA2, PIAS2, GRID1, SLEAR, HDDC2, FBXL21P,
SEC31B, CKLF-CMTM1, BEX3, PMS2, SEMA5B, GMPPB, PLD1, PCK2, MBD3, APOOL, CCNYL1, CABP7, PALB2, PPP2R1A, MTMR8, KIF25, RNASE7, SLX4, ACOXL, SLC35B4, FNDC3A, MIR3180-5, COQ4, HAGHL, FAM180B,
MAST2, CLPP, PABIR2, MIR574, MGMT, AFMID, JUNB, LOC200772, LGALS3, CDK16, ACOX3, SCD5, FUT6, FAM81A, CCDC74B, ATXN3, LOC283683, ANKRD37, FMN1, RHOQ, EIF3M, LIN7A, RIC8B, CDKN2A-AS1, MIR3197,
GSE1, ANGEL1, NDUFB6, ARHGAP24, PM20D2, NRTN, HECTD3, CZIB, SLC18A2, EID2B, GAL3ST1, GLUL, MEX3D, PRKCA, CLCN6, MYOM1, PRKAG1, CARD19, DEDD, FBXO21, ABCE1, H3C3, DNAAF19, CAPRIN2, REXO1,
RAB3B, FAM135A, CSF3R, CIART, JMJD7-PLA2G4B, MFRP, FBXW2, RNF2, MAPKAP1, GRAMD2A, APOBEC3D, SLC4A3, GFI1, FOXF2, SLC26A11, KCNJ3, EARS2, C2orf69, RAI2, IL18, FAM151A, INKA2, OSGIN1, RTL10, ATP5MJ,
IL27RA, NCLN, IL17RB, CAMKMT, FBN3, KRTAP5-7, C21orf91, ARHGAP22, LOC154761, LINC00525, GON7, PARP4, GPC1, FARSA, GOSR2, AGXT, RNF26, SLC15A1, KIAA1958, SCO1, NAMPT, P2RX6, RDH11, DNAJC1, EPSTI1,
GPR162, IL1R1, PLCB1, PON3, RFWD3, GPR19, TRMO, KLHL36, MIR4665, IGSF1, DTWD2, ADM2, FIBP, PCSK9, COMMD3-BMI1, MTPN, DNAJC25-GNG10, HSPA4L, DEPDC7, LSM10, SLC2A10, DNAJC25, COX19, LIPC, DEPDC5,
SLC2A3, FAM86EP, PLA2G12A, NPM2, HSCB, RAF1, LOC643339, EIF2B1, SVBP, SLC15A3, MAP3K4, ARPP19, RARS1, SBF2, EEF1A1, MED11, MIR3665, CYP4V2, RPGRIP1L, LEMD3, COMMD4, LOC285626, RBM5, NR2C1, FERMT2,
PIAS4, BBS4, DNAJA2, CAV2, FITM1, MIR3613, PARP1, HCAR1, ANO2, ASF1B, MAP3K1, LOC285847, LRRC23, EPCAM, DNAJC7, CSTF1, MMAA, ARHGAP12, GPR27, GAS2L1, ICE2, RNPEPL1, ASB6, AGAP11, BET1,
ELL3, DCDC1, HLTF, MIR190B, MELK, ALKBH1, MNAT1, SAT1, ANTXR1, RBMXL1, HARS1, GPC4, C9orf50, SLX1A-SULT1A3, MAPK13, ADAM22, FAM162B, ARID5B, AIMP1, PSMA3-AS1, EDC4, ATP2B2, RHPN2, RFX8, KLC2,
ESS2, MEIS1, CIDEC, AHCYL1, CCDC127, DTNBP1, CIMIP2C, PGM2L1, PFDN2, KATNA1, LFNG, MIR4281, RGPD8, NUDT9, RPL9, CD8A, PITRM1, POLM, PCNT, COPS4, MIR129-2, MBLAC1, GALR2, FZD3, GARS1,
PABPN1, H4C11, FUT2, GRIN3B, CCZ1B, CTDP1, CHMP1A, P2RX6P, HSPA6, SMIM5, CLHC1, FANK1, SHOC2, BTRC, PDK4, AIFM1, OST4, FOXN4, ELAVL3, ALDH1L1, OSGEP, PPP1CC, HNRNPU, PMVK, NR1I2,
KNOP1, RPE, BRAF, PIDD1, FHIP1B, PCDHGA1, PRELID1, MAOA, MIR3678, MIR18A, PCDHA11, H3C8, CUL9, MKRN1, HERC6, HMCN1, ALPK2, IL17RA, GDF6, GAS2L2, DYM, NUP42, CDH5, COA8, NCKAP5L,
SMAD1, ASL, PRRX1, FASTKD5, MIR3150B, CISD1, MRPS22, CYP4F12, LOC100505549, RUFY1, METTL23, CLSTN1, PREPL, NBR1, PLCG2, IFITM5, H2AJ, SGCE, NSL1, GFER, MANBA, CCDC69, COL7A1, ILRUN, ARL14EP,
PGLS, HOTAIRM1, CYP1B1, H4C8, MIR210HG, CKMT2, RNFT1, ACY1, SERPINA4, KIF20B, LHX2, CIP2A, PCDHB2, SAFB2, HDDC3, POLR3B, RTN4R, ATOSA, APC, ROCK1, AKAP7, NDUFS6, FRG1, BOK-AS1, DNAH9,
ATOX1, MYH11, MIR3944, LOC100288069, RPL32, NIFK, RNASEH2C, SLC35F6, RPL24, ERGIC2, GGT5, CRABP2, PTHLH, DACH2, MIR92A1, EEF1E1-BLOC1S5, MIR124-3, RAB29, EFHD2, KCNB1, KCNK6, MYO7A, PCOLCE2, CPB2, PPP4R3B,
BAIAP2L2, HADHA, PLEKHG3, KDM5D, MED12, ACSL1, FPGT-TNNI3K, PPIL3, C18orf63, MGAT1, MAPK14, CCP110, MUC6, PANK4, JAM3, ATF5, RTL8C, KLHDC7A, PLEKHG7, RBP4, KATNB1, LOC100130987, DAPK3, FLJ30679, MRGPRF,
DYNLRB2, PDIA5, MIR3960, RNF122, KRR1, ALDOC, GNPDA1, NBEA, C21orf58, NPY1R, DNAAF9, DCTN1, NIBAN1, H2AC6, RASGRP1, RPS6KB2, CDH2, LOC728819, SLC26A1, C11orf86, CACNA1H, NSD1, IFT57, CYP2S1, SLC37A3,
FOXL2NB, FKBP1B, EI24, CHORDC1, HDIP1, MAFB, CTSD, C19orf12, SDCBP, SMAD2, POTEF, MON1B, CRYBA2, MSX1, MIR4453HG, GINS4, DCPS, CACNA1C, CADM1, OCLN, LOC100129046, PUM3, GPX4, ANKRD17, SLF2,
CELSR3, INKA1, SLC9A7P1, ARFGEF2, LOC728743, PXDC1, IDH1, CTHRC1, SCYL3, SACK1C, FRS2, KIF20A, MTMR11, MAPK8IP2, PSD3, RSPH14, METTL4, PDCD10, HERC1, RERG, LINC01011, ASPM, KRABD4, CDADC1, PEX3,
FKBP7, SELENON, MED8, RALGAPB, ADCY4, C18orf32, RPLP0, DPY19L3, DTWD1, RBMX2, PHF20, FGF10, LYPLA1, CAP1, MECP2, ABI1, PHRF1, LRP10, NDUFC1, LINC00303, AMIGO1, RCAN3AS, CFAP20DC, GNB4, MAK16,
KIAA1755, GPRASP2, AGPAT1, GATAD2A, ACACA, NAALAD2, CNPPD1, FAM222B, DHPS, NUDT2, RPP38, ARID1B, CTSO, MOCOS, LINGO1, FAM168B, DNAH14, APBA1, DOK2, PART1, CHUK, SMARCC2, CACHD1, PDCD6, ADAM15,
MIR153-1, PSMD1, NPHP3-AS1, LMCD1, MTCH2, AHSA1, PIP4K2C, CLDN11, MIR200C, PLAC8, PGC, HIPK1, PPP1CB, DDX11, POLD2, CTH, SETDB2, POLE, KANSL3, SLC9A6, DMXL1, KLHDC7B, ASB8, MELTF-AS1, POMT1,
BDH2, POC1B-GALNT4, ADAM17, SC5D, MSANTD4, KICS2, DOP1B, LUC7L3, DCAF15, FICD, LRWD1, SLC38A8, DMXL2, BNIP5, LINC00115, ANKRD19P, BCAS3, LOC100134868, CMTM3, ARFGEF1, SCAMP3, HRH3, SEMA5A, CEMP1, HS6ST3,
POLR2D, LOC100287792, MPZ, IL20RA, PCDHB1, PRNP, SHROOM4, ROMO1, UQCC6, EMD, CLUHP3, BCKDK, RNASEL, NEK4, PCDHA8, ADSL, MYO18B, LOC100131655, JRKL, SCUBE3, ATXN7, MAP4K3, STN1, FOXJ3, GOLGA7,
RPUSD4, RMST, SIN3B, ARL6IP6, LOC728752, PSMA1, MIR1915, CYFIP2, EMILIN2, EGR4, PLP2, MPC1, LINC00421, CCDC88C, COX6B2, AZGP1, ATP5MG, GINS3, PRPF39, DGCR5, GTF3C1, GXYLT2, CCDC61, MIOX, SLC30A7,
BORCS5, BICDL1, CHN2, DCAF8, ANAPC7, LOC100126784, KRT23, MIR1260B, MSRB3, POP7, CDIP1, PEBP1, LOC399815, GPRASP3, SPINDOC, CKAP2, NCAPD3, MIP, PXN, MYH7, FUCA2, HCRTR1, PCMTD2, MGRN1, KLHL42,
EPB41L3, AKIRIN2, MLLT3, SCN4B, SLC9A1, DIS3L, RILP, C18ORF21, EBP, MAP3K6, JAK1, KIAA1191, NGEF, IGHMBP2, GPN2, PCDHB18P, MYCNOS, MALSU1, KAT6B, PAOX, SESN3, GPR137C, CACNG2, MAF1, C1orf210,
C14orf132, DEMA1, HSD52, NAA38, DDX3Y, GPX1, ALKAL1, HYKK, SLC44A2, MIR4645, GAA, FAM204A, SBF1, CENPN, GLI1, POLR2L, HSPA9, ATR, GTF2H2C, IL17B, IGFBP4, AAGAB, NEURL1, SERPINE2, NET1,
LCMT1, LPAR1, CRAMP1, NDUFA9, PITPNM1, ATRN, SKIL, IDE, FAM117A, AP1S2, PPP2R3B, CDK12, ADAM23, SFMBT1, MORC2, CA14, RINL, SLC6A20, NME1-NME2, ARHGEF12, CNOT10, SEC22A, ADNP, SMIM20, CASC3,
ANKRD52, CASD1, HOXC6, LOC100507250, ARL15, MTHFS, PLA1A, EBNA1BP2, EXOSC9, LOC93622, NPM1, RAD1, FLRT2, ENO3, SMIM7, HELQ, SLC40A1, IKZF2, CCDC170, PYGL, JMJD7, PCBP2, HHIPL2, KIF14, NME4,
MAPDA, PLPP3, SEC23B, N4BP2L2, RARB, ENPP7, BCLAF1, ICOSLG, ARHGAP20, AMFR, POLR3H, PPP3R1, RRAD, NDUFA10, RPF1, ANKRD36, MT2A, COX11, COL6A2, KLHL20, POGLUT1, GBX2, DSN1, SMCO4, PLAAT3,
FRMD1, SLC35B1, ASF1A, CCNQ, PTPN3, IMPA2, PPIB, GRPEL1, CES3, DPP9, RASA2, LIN28B, CCNI, EPS15, KDM1B, CAMSAP3, INTS10, PYCARD, LOC100131347, MBD6, COLEC12, IGF2-AS, PTPRS, C8orf82, DNAJB5,
PROSER2, BMI1, ANAPC11, ATP1B1, PSMD2, KARS1, CD59, MIR4536-1, OSBPL8, GATA4, CNOT9, AFAP1L2, LOC643923, ADGRE5, BMPR1B, RNF24, CYP26B1, GRK4, NDUFAF5, FPGT, ENSA, DKK2, COX17, AADAT, DCAF11,
PRDX5, CYS1, CPSF2, COPS6, EEFSEC, MATCAP2, KLF9, MROH6, GOLM2, MMACHC, RALYL, ELAPOR2, CDK2, EHD1, HTRA2, CYP27A1, NPL, ARF4, MAP3K3, DPP3, KCNF1, NOVA1, ITGA6, CDC14B, ARSI,
PWWP2A, LOC100506713, DNAH11, MAGIX, CDKL1, CDC73, SERPING1, GOLGA1, HIPK3, PNMT, RHEB, MRM2, JDP2, PI4KA, NRBP2, EBF4, PRKAB1, SGSH, EIF2S3, PIMREG, GLRX, KDM2B, FGF14-IT1, ESAM, AMPD3,
ACSL6, RHEBL1, SLC39A5, CHD5, PCLAF, EFR3B, MRPS11, HOXA11, NMRAL1, ARMC3, CELSR1, KLHDC4, NAP1L3, ADA, DET1, BAGE2, CRIPT, RFC5, INO80E, BORCS7-ASMT, CBX7, LZTR1, PCNP, SLC1A1, EML5,
CCDC106, MEX3B, HAND1, CACNA1S, ATG3, DDX17, INVS, CEP164, IMP4, SERAC1, MINAR1, FAM110C, LRFN4, C1RL, HPS3, PPM1L, NSFL1C, GDF11, RAD54L, HECA, SLC17A9, NEIL2, SCYL1, ARRDC3, MBOAT2,
PEX5L, PLCD3, RTL9, MBLAC2, CX3CL1, RHOBTB1, SGTA, RBAK, KIFC2, CALD1, MCRIP1, MRPL58, EMG1, PSMA6, HBM, CEBPD, RHBDL2, MRPS34, HAPLN1, LRRK2, FABP5P3, BARD1, ENG, NCAM1, SBK3,
HMGB1, ABCB8, IL4, INIP, MIR554, CHST14, UTP25, ERCC6L, PLOD3, ACVR1C, SERPINA12, FAM149A, NEU1, PDHB, PDCD4, H4C5, FAAP24, AK1, TENT5B, EFCAB11, BHLHA15, KATNAL1, DCAF12, EVPLL, MELTF,
IFT38, ANKRD42, SLC35A5, SLC35F2, MRPL39, HIRIP3, MCHR1, NXPH3, RENBP, EIF1AY, ELOVL5, NAT8B, CYB5R2, C12orf43, AP2M1, ALDH1L2, EZR, COPA, SERINC4, DZIP3, FANCE, KIF5C, SLC22A7, CUTC, PBDC1,
CALU, SENP7, NKIRAS2, DNTTIP1, DENND6A, CEP290, SLC39A3, PEX19, CD2AP, DRC9, NONO, MMEL1, ECHDC3, PROK2, RAD23B, MIR629, CDK10, KCTD11, RBBP6, DBI, IFT80, ERCC4, MYC, ANKRD1, ERICH4,
EGFR, HNRNPM, GATD1, SEL1L, IRF8, RNF20, SLC25A14, MTERF3, CDKL3, RABL3, NTNG1, CYP3A5, HDAC2, PPIL1, RBMS2, HECW2, HCN4, ROR2, EPHB3, POLR3C, RPN1, FCHO2, GPR107, NR1D2, HOXA4,
H2BC8, NIPAL1, NOP56, SCAF4, MYO1D, ACADM, MTHFR, LAGE3, LAMP2, DYNC1LI1, RABIF, LINC00652, ACAP2, SEC11C, RTN1, GFRA3, CHSY3, ADCY6, MIR4657, ASPHD1, CACUL1, GPR180, H1-3, INSRR, BRCA1,
LIMS2, CPSF7, AK9, CBX1, C8A, SLC9A7, RER1, NXT1, NFX1, PARP12, SLC24A3, MEGF11, CFD, NPHP3, ARL1, PPIA, CAPN7, ASAH2B, MYO9A, KCNH3, KAT6A, DNAJC15, PGS1, SLC38A4, DKC1,
PKN1, GCDH, HEY1, ZBED8L, MRPL42, ABCB6, MIR181D, RMDN1, NUCB2, ACAD10, RBM33, RNF220, FMC1, ODAPH, PTK6, ERI2, NKX3-1, AP4M1, IL40, LATS2, CDCP2, DCUN1D1, H3C12, CBY3, SLC12A4,
SLC7A6OS, NPBWR1, ANO8, BRICD5, SH2D3A, LCORL, C9orf40, MIR1282, FLVCR2, C11orf21, CORO7, C2orf42, HARBI1, SH3KBP1, SGSM2, RPL22, KCTD2, NCAPH, DRAP1, LOC100505622, PSTK, PTCD1, PTPRJ, MIR4707, IMMP2L,
NUDT16, IREB2, LINC00324, GLCCI1, ALG1L1P, MCOLN3, MRPL20, RABEP1, ALKBH2, EXO1, PHKA2, LENG9, KCND2, RIPOR1, PDXK, PPOX, CBLN3, NUDT1, NARF, SLC35H1, DCLRE1A, MTX1, HRK, IGFBP2, MED10,
LOC286059, C9orf78, CR2, MIR3180-3, COLGALT2, CARF, IFITM1, DUOXA2, GYG1, GUCY2EP, ADAM10, IKZF1, FGD6, CCDC169, GJB2, SH3BGR, PCF11, MMUT, LAMC3, GATA6, JAGN1, PDGFD, MRPL18, BAG2, CREB3L4,
KRTAP5-9, MN1, RARS2, PHYHIPL, NCAPD2, HEYL, LCN2, KRT18, SERPINF2, HERPUD2, PPAN-P2RY11, DHODH, BZW2, JPT1, ATP11B, MARCHF2, MIR3189, RADX, MAPK1, ABCG8, SLC16A9, DGCR2, CCDC78, SETD6, BRD7,
CDC42, LOC145783, RUNDC3A, CLTCL1, BCL2L12, SCGN, CHAF1A, MRPL52, MIR3622B, CRAT, ABCC11, ATG10, CDK17, FUT2BP, LSM12, PCDHGB1, PPP2R5A, POLR3E, CAMKV, PARP9, MZT1, BDP1, SMC1A, MTIF3, MOCS1,
ANKRD26P3, CHFR, MCTP1, MIR4785, POGZ, CLN6, CYBC1, LOC100288974, RMI2, CCDC71L, NEK7, GDPD2, BOK, MIR4492, RUVBL1, PTPA, GADD45GIP1, GPRIN3, PLEKHA2, PTK2, NECAB3, PTPRM, RB1CC1, NLRP6, B4GALNT1,
LONRF1, DNAJC5B, CINP, SMG7-AS1, ARMC6, ATL1, LOC646762, FTL, PRAP1, LBX2, COQ8B, NAT1, LZIC, CATSPERD, PCCB, ING1, HEXA-AS1, C19orf48P, HSPA4, HEATR1, ISG20L2, RPF2, EMC1, SCAF11, FYB2,
CARD8-AS1, PRR5-ARHGAP8, CELSR2, CHST12, DNAJC3, CERS6, GPR88, FAM43B, C3orf80, ELMOD3, COPS9, AMZ2, MAPKAPK5, SAA3P, ICAM1, MST1P2, NASP, BTG2, SESN1, IFNGR1, OXSR1, SLC5A10, NEURL3, SHMT1, MIEN1,
COX7C, POLR1D, MIR199B, NDUFAF6, PTPRU, DHRS7B, KIF13B, FKBP11, HELZ2, PRDM4, SACK1D, PTPRN2, C9orf72, SMARCA1, EGFLAM, PKP2, DCTN4, MAN1C1, LRRC59, LSG1, CADPS2, LOC644145, RPS6KA2, DDX21, HSF4,
OAT, NOD1, ANKRD13C-DT, SCARB1, NUPR1, HHIP, RFX5, CCDC50, DCTD, RMND5B, UQCC4, NICOL1, DDX39A, GALNT12, CCDC59, ARFGAP3, SLC35E1, C2CD2, CCDC102B, NSMCE2, SALL1, RCOR1, MIIP, SLC25A53, B4GALT3,
NOTCH3, FKBP14, RAD21, REXO4, RPL10, L3MBTL3, GANAB, CD2BP2, PBX1, HSD17B11, SLC19A2, EVA1C, RABGAP1, CKAP4, S100PBP, PPM1D, DENND4A, EMILIN1, DHX35, PPP1R9A, CCDC88A, FUNDC2, DERA, CNOT7, NAA10,
BUD13, BRD9, RSL1D1, KANSL1L, BEX2, POLD3, PWP2, IFIT3, SENP2, CCNH, MSH3, P4HA3, RPS13, APBB3, PLRG1, CRTC1, FXR2, MMP14, SMIM15, PSPC1, RFX3, RPS11, RAI14, B3GNT1, CACNA2D1,
MAP7, ADRB1, RAB4B, PLXNC1, CASTOR1, YJU2B, JADE2, ANAPC5, CCS, KLK6, SEMA3C, FBLL1, MED9, ALKBH5, FH, SLC9C1, RAD21-AS1, FN3K, MTHFD2L, EIF2S2, SETX, MINDY2, LRPAP1, MIR17HG, LOC100287042,
PRKCH, POM121L2, IFTAP, FKBP1A, ANAPC13, SLC35F5, ID1, EXOC8, PHYHIP, PCDHB14, MYH10, NOL10, DR1, RCE1, GREB1, MBOAT7, IQCE, CYTH1, KIF3A, BCAP31, PIGS, PPP1R16A, ARL5B, DNAJB1, BIRC6,
ODAD3, DSTYK, PIGC, CCDC38, DDX18, GNAQ, CMTM8, ARHGAP1, PHLDA1, LOC389765, LDLRAD3, METTL14, NUDT16L1, MIR3180-2, R3HDM1, RNF41, NOP14-AS1, SLC38A7, EHD3, PDZD11, CCDC92, CDK4, FOXRED2, GLB1L3, SLC25A22,
MIR1180, COX5B, CLIC6, MIR365A, PHOSPHO2, METTL2B, CNKSR2, PIK3R4, AANAT, PIK3IP1, CFAP184, BLZF1, ADGRG2, IQCN, CEMIP, RARRES2, HTATSF1, LY6D, RSPH4A, CEP135, APPL2, CACNB3, RNU12, SLC23A2, NDC1,
CXXC1, ORM1, RPRD2, RAD21L1, PRRX2, NOP14, NDUFAF7, RPL26L1, RTKN2, HIBCH, PTOV1, MIR760, NDUFB10, AIFM3, GALNS, GEMIN2, NPTXR, LONRF3, LMTK1, SLC75A1, CNTROB, MINDY4, NFE2L3, MAOB, PHOSPHO1,
COX10, ASPDH, DAAM1, G2E3, PLA2G1B, COPS5, FAM110A, PITX1, GCA, DPF2, PLPPR5, EBAG9, BAGE, RNF157, SIX1, LOC100133315, SCAMP1, AGR2, RC3H2, PURG, ISOC1, NUP107, RPL23, CENPH, FLAD1,
HABP4, PNPO, NBEAL1, NBPF3, PCGF6, DSC2, RNF130, H2BC17, CYBA, GCNT3, RPP25, NOP53, BLOC1S4, F7, ABCA3, AAMDC, SF3B1, CCNB1IP1, DNAAF6, PKD1L3, CIMAP1C, ARAP3, HSPB6, GBE1, NBR2,
EPAS1, IL12RB1, BHLHE41, OMA1, PUS7, GTF2I, MIOS, MRTO4, NR3C2, SMOC1, DESI2, ZNG1A, FAM86B1, DEF8, NID2, AKR1B15, RAB23, SEC13, HPR, MXI1, MAP3K14, DAB1, ELK1, NKX6-1, GRN,
RSBN1L, AFDN-DT, CDS1, SLC35D2, KRCC1, BCL9L, LTK, PLD5, SDK1, MIR4309, APOBEC3G, MAN2B2, CCDC66, SARS2, NR5A1, GORASP2, KLF10, MORN2, MIR658, FSBP, CDCA7, ITPKB, CHMP4A, COX7A2L, CFDP1,
RCL1, PTBP3, ASRGL1, NES, RBM14-RBM4, BPIFB2, H2BC12, PLD3, CCN3, ERH, ERICH6, RRAGC, CCDC57, RSL24D1, LRRC47, C1orf115, FAM20C, SLC25A37, PSMD6, APCDD1, PDPR, PPP4R3A, NUDT4B, BEX1, RAD51,
CCDC159, RLBP1, SMCR8, MT1F, MBD1, REPIN1, PSMC5, MFGE8, SASH1, SLC5A3, INPP5K, FRMD5, PCMT1, FAAH2, FNIP1, POLR3K, DPYS, ACHE, CDC26, HSPA12B, FAM3C, PRMT1, RHOT1, METTL8, GOT1,
SLC25A11, EIF2B5, IRF2BP1, LINC02381, CHMP2B, KIF24, RDH10, BRD3OS, LOC81691, NDUFA2, OGFOD1, ODR4, CCL15, NRCAM, ANO6, SH2D4A, SEC24B, CNTN5, NT5DC2, SLC25A51, MIR4500HG, NBPF1, CYRIA, HIGD1A, KLK10,
PSMC3, RLF, HYLS1, GK5, DPY19L4, RBPMS, ANKRD6, ENDOD1, ACVR2A, SLC7A6, C6orf89, CASP4, RPS6, MST1R, FBXW10, MTMR3, MAP3K11, MFNG, MGST3, EXOC6B, GIT1, LOC100507462, SPMIP5, MLNR, LGALS17A,
RHOBTB2, LOC283856, SLC27A1, CCT6A2P, BYSL, RPIA, RUMY4, LPCAT1, ANKLE2, KLHL28, MED31, DENND3, PFDN4, SLC25A47, RIDA, PPP3CA, CAPN5, GDNF, PMM2, CBLB, INAVA, H3C1, SEZ6L2, GOLGA4, KLHL13,
LRBA, ANKRD18A, PPA1, RAB39B, CRIP2, OSTF1, CARINH, CIRSR, NSUN7, MRPS33, FAM167B, CAGE1, SCRIB, CALHM6, PTPRF, DMAP1, LOC145837, NCOR1, IL34, ADAM9, AP1S1, INTS5, GDPD1, HS3ST4, NLRP3,
PLCL2, MOB2, POLR2B, ALKAL2, CTSC, RRBP1, LOC642846, DIO3, KIAA2013, RIN3, PLAG1, CERS1, RPS6KL1, MAD2L2, CKAP2L, AUTS2, FAM229B, ERCC5, ICMT, ARL2-SNX15, CD274, OLFML2A, GMEB2, CHST9, MAGEE1,
GSTP1, RPL4, DEPP1, BAGE3, NPHP1, CCDC150, ORAI1, CABLES2, GPR75-ASB3, RETREG3, ADCY5, EFCAB9, PSME2, ARSL, GPSM2, LINC00173, RBPJL, NCAM2, ETNK1, SEPTIN2, MIR3188, NCOR2, GUCD1, DNAJC13, MIR762,
GPHN, BTBD8, PIF1, PP12613, CABP1, FBXL4, CPA1, S1PR2, AHDC1, HAVCR1, SH3GL1, NME6, MRPS16, EPHA3, EFCAB14, DCAF7, RANGAP1, PPARG, LRRC8A, CCNA2, EMC2, CCNE2, FZD8, PTER, CLN3,
DLGAP5, B4GALT5, ARID3B, PTGES, ATP9B, PTBP1, SAMD13, MAP7D2, H2BC11, PSEN2, MMP24, CHMP6, CXCL2, BAZ1A, MYCL, PAAF1, DOCK8, ANKRD46, PARL, SAR1A, P3H2, CAPZA2, PHTF2, CHRNA3, CASP2,
CHCHD2, RALA, LGALSL, CDNF, OSGIN2, FNTA, ACADVL, HIF3A, FDXACB1, RNF13, CACFD1, SLC35B3, GSTT4, COLGALT1, ANO5, KCTD15, ARHGAP17, FAM221B, SEMA4G, MTRR, CDC123, BLVRA, RRP7A, APEX1, PET117,
LTV1, ABHD5, CMTR1, COL9A3, RAB3IL1, EEA1, GPR153, ZFTRAF1, HECTD4, ABCB10, NPC1L1, LINC00339, PKIA, LRP8, GLIPR2, PIGB, DUSP5, MICOS10, FHOD3, ANKRD35, COX7B, NFKBIA, MIR4678, COPS8, RBM45,
LHX9, LINC00189, PCNA, OLFML1, RHOG, KCNH4, MIR4262, RIPPLY2, MPRIP, GNG11, GTPBP8, OR7E156P, PPARGC1B, POMK, FIRRM, MYO15B, FMO4, CNRIP1, KDM4A, PLXNB1, CDIN1, FANCB, FGF2, ATP6V0CP3, MIR17,
C1orf122, RPS28, CARMIL3, MTFR2, SDF2L1, C2CD4B, RPL13A, ARL6IP1, BTN2A2, EPB41L2, MIR4515, APOL1, DORIP1, IL10RB, NDUFAF1, EIF4EBP3, ATP6V1D, FAAP20, NCK2, DUSP29, RASL11B, ASXL1, SAMD14, GFRA2, IQCC,
EIF5A, BLOC1S1-RDH5, ATF4, BUB3, POFUT4, PTGDS, DCAF5, MPZL2, LOC647323, ERMARD, CSDC2, C1orf53, FAHD1, ASXL2, LOC400548, KLF4, SIMC1, CACNB4, RNPS1, ROBO2, PKIG, ASPHD2, SLC33A2, DPF3, CNOT11,
DNAH12, NCBP1, CFAP53, LSM11, LEO1, RNF128, RAB11A, CLDN23, LOC728613, DYRK2, RBM43, ELOVL6, PYROXD2, ABCC6P1, NKAIN3, LAMA4, MMP16, CBL, KIF4A, CST3, NRP1, SDHAP3, LIN28A, DDB1, BEST1,
HNRNPH3, MYDGF, ITSN2, HSPE1-MOB4, ATRNL1, POLR2M, GAL3ST4, DLX1, EXOSC1, DSE, GALNT16, NKAPP1, LOC100272217, MIR4472-2, CT62, ADRA1B, ARRDC1, PHF14, LY6E, FUBP3, PDGFRB, LINC00163, ADSS2, ARID4B, GRHL1,
BAMBI, E2F2, SIRT3, LY75-CD302, FAS, JARID2, N4BP1, PFAS, CDCA7L, MUC1, MIR145, CROT, GEMIN5, GNB1, DOC2B, CBX6, RETSAT, RCOR2, DGKA, RPS14, AHSA2P, GTF2H2C_2, ASCC3, LOC100130992, HDAC3,
RBM7, GAPDH, CLPTM1L, CASTOR2, SIDT2, MRPS6, RAVER2, METTL17, CDKL4, LRRC57, FABP6, ATP2B4, FKBP15, CARNMT1, HGFAC, MYBL2, KIAA1143, CCDC107, BKGD, MED17, MEIS3, AFF1, CDC5L, PCP4L1, PLA2G15,
SLC2A8, LOC100507557, RNF126, CA8, ADIPOR1, RCAN1, DNAJC28, MTARC2, NIPAL2, CLEC11A, PREX2, DYNC2H1, CIAO2B, LOC100129917, CDC34, CAPRIN1, MRTFA, DACT1, GPR160, ATP6V1C2, CDC25B, ALDH16A1, TMEM121B, DDX49, RWDD3,
HULC, PARD3B, IRX3, MRPS23, POP5, HLA-L, GLIPR1L2, AOX1, NOTCH1, BRMS1L, KAT2B, A2M, METRN, CYP8B1, CA5BP1, MYO5B, SLA2, NDUFS2, NSRP1, BCL2L2-PABPN1, SLC22A9, LOC648691, CENPP, LOC728392, MXD4,
RXFP4, SNHG32, PRELID2, AUH, CEP85, HERC2, ME2, NXPH4, NDUFB5, LAPTM4A, G3BP2, PPM1M, LOC730668, PRR13, LASP1, DHRS7, PAM16, CTNS, EFNB3, RNPC3, SNHG29, RCBTB2, APOBEC3C, SBDSP1, RPS6KA1,
MLST8, NEK5, GON4L, C12orf75, SIK2, RNF180, CDK11A, INTS6, EPHA5, B4GALT6, NEAT1, ABCB4, EMP3, RCBTB1, CPLANE1, GAS2L3, COQ6, SAMD11, ARPIN-AP3S2, CWC15, ART5, PREX1, ASAP1, SLC25A24, FASTKD2,
LIMK1, SLC17A5, EIF3H, LOC728730, SERPIND1, NDUFS7, CIBAR1-DT, RAB28, CERS4, KLRG2, ISCA1, MIR564, CA2, HPS1, PHF5A, PRCD, MIR320A, GPS2, ANKRD26, MIR194-2, BRF1, SIX4, KCTD8, L3MBTL4, BCL7C,
ARAF, FLT3, PCBD2, FKTN, GPC2, HOXA1, DDIT3, ARHGAP31, DNAJB6, ERGIC1, SLC52A2, B3GALT6, FZD6, MSRB2, PITHD1, RIPPLY3, GNS, PDCL, POMT2, LOC374443, DDAH1, EEIG1, PGP, MIR1539, PIP4K2B,
MTMR6, PRDM9, GSDME, MRS2, LINC00309, ARHGEF26-AS1, GCOM1, MIR611, AOC3, MESP2, NOTCH2, IL7, ARHGDIA, CRTC3, NHS, RPA2, TMEM94, C16orf89, CFAP97D1, FSTL3, ITCH, PIGW, CRBN, DDX56, CHMP4C,
FAM133B, BCL7A, NDST3, FBXL19, NELFCD, HASPIN, FGFR4, RNF114, FSCN1, MTAP, C22orf39, SH3BGRL3, GADL1, CREB1, MIR4529, DNAJB14, DOCK5, SETD4, HPRT1, DHRS4, DPYD, FADS6, RNF44, CFAP52, REEP3,
GCSH, IFITM3, P3H3, NLE1, IGFBP6, CACNA1D, GUCY1A1, QTRT1, MIR3621, CAMKK2, AKAP12, ARL6IP4, RBM22, PTPN9, C19orf33, RGS10, ERCC6L2, LINC00261, IFIH1, SNORD139, ELOF1, EML1, ENPP1, OTUB2, PHF23,
ADGRF3, CUEDC2, LIPH, CYTOR, GRIN2D, PHYH, C17orf75, OGDHL, LOC648987, JPT2, GMNC, LOC284080, ATP1A2, FAM89B, ATF7IP, EP400P1, MCRS1, PHLDA2, PATJ, RPL29, CHRNA7, FGF13, KCNJ5, SLC7A7, MIR3652,
NAA30, RMRP, CAMTA1, AP2A1, MIR615, LCN10, DNTTIP2, SEC14L1, SLC13A2, CDC40, PERP, RADIL, ELOVL1, CYB5A, ATG7, PSME4, FHIP2A, NPAS3, SALL2, LNX2, ENTPD3-AS1, C5orf15, FTH1, ADCY10, MTFMT,
COMMD10, EXO5, EED, KCNK13, AGTR1, CCT5, COL23A1, RPUSD1, PPA2, ACOT2, C8orf76, NXT2, KCNQ4, PSMG3, RANBP2, PCYT2, BRME1, PASK, SEZ6L, NT5C2, MIF4GD, LINC00466, BACH2, MYBPHL, PKDCC
